L-histidine transmembrane export from vacuole
Rattus norvegicus, Gene Ontology annotations

The directed movement of L-histidine out of the vacuole, across the vacuolar membrane.

Identifier: GO:0089708
Parent terms: is a amino acid transmembrane export from vacuole; is a L-histidine transmembrane transport; is a L-histidine transport; is a basic amino acid transmembrane transport
Aspect: biological process
Evidence codes: ISO sequence orthology

Genes annotated directly (1):
- Slc15a4 (solute carrier family 15 member 4): involved in, ISO
